# Ulnar deviation of the wrist

Organism: Homo sapiens
Source: DisGeNET, all sources
Class: Sign or Symptom

Score 0.1 to 0.3 (14):
COMP, FLNB, GALNS, GLB1, MYH3, PAX3, TNNI2, TNNT3, TPM2, KLHL7, SELENON, AFG2A, ASXL1, NALCN

UMLS: C0231678
